GO term: DNA secondary structure binding
Species: Escherichia coli K-12
Database: Gene Ontology annotations
Description: Binding to a DNA secondary structure element such as a four-way junction, a bubble, a loop, Y-form DNA, or a double-strand/single-strand junction.
Identifier: GO:0000217
Parent terms: is a DNA binding
Child terms with annotated genes: four-way junction DNA binding (4); bubble DNA binding (2); minor groove of adenine-thymine-rich DNA binding (3); DNA hairpin binding (1)
Aspect: molecular function
Evidence codes: IDA direct assay

Genes annotated directly (1):
- yaaA (DNA binding and peroxide stress response protein YaaA): enables, IDA PMID:32796037

Further genes annotated to more specific terms (9):
- crp (DNA-binding transcriptional dual regulator CRP)
- H-NS
- rayT (REP-associated tyrosine transposase)
- rpsP (30S ribosomal subunit protein S16)
- rusA (crossover junction endodeoxyribonuclease RusA)
- ruvA (Holliday junction branch migration complex subunit RuvA)
- ruvB (Holliday junction branch migration complex subunit RuvB)
- stpA (DNA-binding transcriptional repressor StpA with RNA chaperone activity)
- ybcN (DNA base-flipping protein)
